Relations of Homo sapiens CLK2 in MSigDB transcription factor motif sets, through Pathway Commons

CLK2 has its expression controlled by LHX3; VSX1; YY1.